Central Nervous System Neuron Axonogenesis (GO:0021955)
Homo sapiens, Enrichr library GO Biological Process 2026

Set type: genes annotated to a Gene Ontology biological process
Resource: http://www.geneontology.org/

Genes (11):
- SPAST (spastin)
- ARHGAP35 (Rho GTPase activating protein 35)
- PHOX2B (paired like homeobox 2B)
- KIFBP (kinesin family binding protein)
- B4GALT6 (beta-1,4-galactosyltransferase 6)
- MYCBP2 (MYC binding protein 2)
- CHRNB2 (cholinergic receptor nicotinic beta 2 subunit)
- B4GALT5 (beta-1,4-galactosyltransferase 5)
- PTEN (phosphatase and tensin homolog)
- SPTBN4 (spectrin beta, non-erythrocytic 4)
- EPHB1 (EPH receptor B1)
